# Uremia

Organism: Homo sapiens
Source: Harmonizome dataset DISEASES Text-mining Gene-Disease Association Evidence Scores 2025
Set type: disease
Association: gene-disease associations from automated text-mining of biomedical literature
Measurement: association by text-mining

Genes (493):
PTH ALB FGF23 EPO CRP KL REN INS IL6 MGP ACE AHSG TNF AGT B2M IL1B VWF CST3 TGFB1 CASR F3 IGF1 APOE LCN2 RUNX2
TNFRSF11B SLC22A8 NOS3 CCL2 LEP FBXO32 BGLAP SPP1 F2 IL10 ICAM1 HAMP HAVCR1 GPT VCAM1 EDN1 CD4 MPO MSX2 MSTN IL1A NPPB GCG SLC22A6 APOA1
TLR4 IFNG ADAMTS13 GPX3 CXCL8 AHR TTR ADIPOQ GPX5 IL18 GPX6 MB TRIM63 GPX8 ATP12A GPX7 ATP4A APOB GPX2 FN1 CYP27B1 SERPINE1 SOST SLC20A2 BMP2
AKT1 MTOR HP THBD CD8A GHRL SP7 APOC3 XDH BMP7 SELE NPPA ALPL GHR SLC5A2 LDLR TAGLN APOM HMOX1 NFKB1 ACE2 ITGA2B TDO2 GAPDH CKM
AVP CKMT2 CKB CKMT1B CASP3 PON1 FGF16 DDAH1 DDAH2 FGF9 FGF20 FGF18 SLC34A1 FGF6 FGF17 FGF22 FGF8 FGF7 LRP2 FGF5 AGER FGF10 FGF3 MYH14 FGF4
AMBP RETNLB TNFSF11 CCN2 UCMA SELP C3 ELN NPHS1 DNAH8 SCARB1 IL2 OCLN IGFBP7 PLG FCGR3A POMC ENPP1 FCGR3B CLDN7 TJP1 RETN PECAM1 GC NOX4
FABP1 PXDN SLC34A3 CLDN1 PXDNL CTNNB1 SMAD3 KNG1 MMP9 F7 CYP24A1 NFE2L2 APOC2 PTH1R AGTR1 CTH SCARB2 CYP3A4 ACTB LPL IL4 NPHS2 PRTN3 PLAT APOL1
CD36 SERPINC1 TIMP2 IL17A NR3C2 PPARG HIF1A RNLS LPA MMP2 FGFR1 SMAD2 PF4 BTBD9 SLC22A2 STAT3 TNNI3 GPT2 MC4R COL4A3 PIK3CG PPARGC1A CFD OLR1 S100G
AQP1 CASP1 PPIG TRPV5 PIK3CB CYBB TLR2 PIK3CD GAST PTGS2 JUN SLC20A1 HMGCR MAPK3 HMGB1 TIMP1 OGA APOA2 PIK3CA F8 SST LCAT PRL SIRT1 KEAP1
TNNT2 ANXA5 NLRP3 ORM2 AQP2 TP53 S100A12 PIK3C2A CD68 ORM1 NOX1 DPP4 PTPRC FGF2 DUOX1 CNTN3 NPY CBS GLO1 DUOX2 EPOR ABCA1 STX2 CD34 CFH
CDH5 SLC14A1 TAC1 PCNA CUBN GGCX BCL2 PPARA CFB COL4A5 JAK2 FGFR4 EGF PTHLH SLC34A2 LGALS3 ACVR2B LIPC CYCS NAMPT CD28 GP1BA NOS1 SERPINA1 SLCO4C1
NFKBIA FOXP3 IDO1 CD86 ITGAM TRPV1 CYP2C9 ACP5 GSR MPST ANGPT1 TRH ST8SIA2 NQO1 KDR YIPF1 PF4V1 COL1A1 CP INSR GALNT3 AGRP PIK3C3 IRS1 SLC22A11
TKTL2 CCL5 UMOD AKR1B1 F10 DKK1 THPO GLP1R CD40LG CYP2C19 ANGPT2 MBL2 NOS2 PKD1 ACVR2A TRPA1 SLC2A4 TGFA ADIPOR1 TKT EGLN3 TFPI CALM3 SOCS2 EGLN2
CSF2 CD19 SMAD7 TRPC6 SLC14A2 PPBP MAOA MYD88 FFAR2 SLC22A7 GDF11 EDNRA ADAM17 CSF3 TEK MYOD1 IFNA1 IL13 BAX SOD2 BCHE FOXO1 CDH1 TKTL1 GOT2
CD40 FST GH1 SKOR1 CALML6 DMP1 CALML4 EGLN1 IGFBP3 CYP2R1 COL4A4 CALML3 CALML5 CCR2 NLRP2B MYOCD SAA1 ENG FOS THBS1 MAOB NR1I2 PLA2G7 ABCC4 GLB1
FOXO3 CTSL IBSP ANKS6 PRKD1 MEPE CCK CYBA ADM CX3CR1 CX3CL1 TFRC CD63 HGF RPS6KB1 MTHFR CYP2E1 THY1 SMTN DDOST CYP1A2 TNFSF13B NCAM1 CXCL12 IL5
SLC22A9 SRC CALB1 A2M BMP4 FGA ABCC6 IL7 SULT1A1 STX1A SLCO2B1 S100B EIF5B SOX9 GHSR GNRH1 IFNA2 TNFSF12 CETP IL22 CLU CTSS C4A APOA4 NT5E
B3GAT1 SVOP GLA APLN EGFR CXCL10 PKD2 TGFBR1 ALPI SLCO1B1 TLR9 FGF13 TRPV6 NCF1 SLC9A3 PTGDS FFAR3 ABCG2 TXN DNTTIP2 SLCO1A2 CXCL1 CD59 AOC1 CD46
IDO2 MMACHC STAT5B ANK1 CYP1A1 CCND1 CD80 RHOA PHEX CFI IGFBP1 PRKACA KLF2 PRKACG HBA1 RPS6 P2RY12 SPARC CXCR4 WT1 IL15 PTX3 PLA2R1 GSK3B PRKACB
CCL4 FCN2 CISH CTSK AGXT ARG1 NGF SELL CCL14 AQP11 APOH HBA2 ADIPOR2 GUSB IFNA17 SIRT3 S100A4 STAT5A
